Organism: Gallus gallus
Source: miRDB v6.0
Method: targets predicted by MirTarget, scored from 50 to 100; a score above 80 is most likely real

Predicted targets, score 80 to 90 (36):
P4HA1, AGPAT3, VMA21, XPR1, INTS10, XKR6, PDIA4, RC3H1, YWHAH, BIN1, LEXM, SUZ12, FEM1A, OTUD7A, C3orf18, SBNO1, OVOL3, PRPF4B, MAP3K13, INPP5K, CADPS, ARHGAP42, FNDC7, SH3BP4, ATP13A3,
FRMD1, DHRS7B, MAPRE1, DCTN5, SIRAL1, SP4, NDST3, MKRN2, USO1, CELF4, CSMD2

Predicted targets, score 90 to 100 (18):
- APPL1 (adaptor protein, phosphotyrosine interacting with PH domain and leucine zipper 1)
- BTBD6 (BTB domain containing 6)
- CCNL1 (cyclin L1)
- CKAP5 (cytoskeleton associated protein 5)
- DNAJC7 (DnaJ heat shock protein family (Hsp40) member C7)
- ERI1 (exoribonuclease 1)
- HOXA5 (homeobox A5)
- LRRTM3 (leucine rich repeat transmembrane neuronal 3)
- MYH10 (myosin, heavy chain 10, non-muscle)
- PPIF (peptidylprolyl isomerase F)
- PRKAA1 (protein kinase AMP-activated catalytic subunit alpha 1)
- SEMA6A (semaphorin 6A)
- SLC39A9 (solute carrier family 39 member 9)
- SLC4A7 (solute carrier family 4 member 7)
- SYAP1 (synapse associated protein 1)
- TBC1D8B (TBC1 domain family member 8B)
- TPM1 (tropomyosin 1)
- ZFPM2 (zinc finger protein, FOG family member 2)

Transcript models since retired from RefSeq, score 80 or more (40):
- XM_004939343
- XM_015274672
- XM_015276360
- XM_015278639
- XM_015278653
- XM_015279003
- XM_015279004
- XM_015281551
- XM_015281790
- XM_015287032
- XM_015288097
- XM_015289636
- XM_015289803
- XM_015289804
- XM_015289805
- XM_015289809
- XM_015289811
- XM_015289812
- XM_015289813
- XM_015289814
- XM_015289818
- XM_015290532
- XM_015290534
- XM_015290535
- XM_015290536
- XM_015290537
- XM_015290538
- XM_015290539
- XM_015290540
- XM_015290541
- XM_015292778
- XM_015294823
- XM_015295121
- XM_015295126
- XM_015295127
- XM_015297974
- XM_015297976
- XM_015298883
- XM_414804
- XM_416756

microRNA: gga-miR-1567
